# tfap2b

Organism: Homo sapiens
Source: Harmonizome dataset GeneRIF Biological Term Annotations
Set type: biological term
Association: gene-biological term associations from literature-supported statements describing functions of genes
Measurement: association by literature curation

transcription factor AP-2 beta (activating enhancer binding protein 2 beta). This gene encodes a member of the AP-2 family of transcription factors. AP-2 proteins form homo- or hetero-dimers with other AP-2 family members and bind specific DNA sequences. They are thought to stimulate cell proliferation and suppress terminal differentiation of specific cell types during embryonic development. Specific AP-2 family members differ in their expression patterns and binding affinity for different promoters. This protein functions as both a transcriptional activator and repressor. Mutations in this gene result in autosomal dominant Char syndrome, suggesting that this gene functions in the differentiation of neural crest cell derivatives. [provided by RefSeq, Jul 2008] (NCBI Entrez Gene Database, 7021)

Genes (8):
- SLC6A4 (solute carrier family 6 member 4)
- GATA4 (GATA binding protein 4)
- SERPINF1 (serpin family F member 1)
- NRXN3 (neurexin 3)
- TFAP2B (transcription factor AP-2 beta)
- VEGFA (vascular endothelial growth factor A)
- MSRA (methionine sulfoxide reductase A)
- LYPLAL1 (lysophospholipase like 1)
